Organism: Candida parapsilosis CDC317
Source: Gene Ontology annotations
Aspect: biological process
Evidence codes: IEA electronic annotation

Genes annotated directly: acts upstream of or within, IEA (6):
- WAL1 (actin-binding protein)
- RHO3 (Rho family GTPase)
- KIP2 (Kip2p)
- RVS167 (amphiphysin)
- MYO2 (myosin 2)
- CKA1 (casein kinase 2 catalytic subunit)

Further genes annotated to more specific terms (12):
HOF1, TPD3, BEM1, CDC42, ARC18, RAS1, CPAR2_201100, CPAR2_205920, RHO2, KIN2, CDC24, CPAR2_704020

GO term: establishment or maintenance of cell polarity
Any cellular process that results in the specification, formation or maintenance of anisotropic intracellular organization or cell growth patterns.
Identifier: GO:0007163
Parent terms: is a cellular process
Child terms with annotated genes: establishment of cell polarity (3); establishment or maintenance of cytoskeleton polarity (5); establishment or maintenance of bipolar cell polarity (1); establishment or maintenance of cell polarity regulating cell shape (6)
